GO term: regulation of short-term neuronal synaptic plasticity
Species: Bos taurus
Database: Gene Ontology annotations
Description: A process that modulates short-term neuronal synaptic plasticity, the ability of neuronal synapses to change in the short-term as circumstances require. Short-term neuronal synaptic plasticity generally involves increasing or decreasing synaptic sensitivity.
Identifier: GO:0048172
Parent terms: is a regulation of neuronal synaptic plasticity
Aspect: biological process
Evidence codes: IBA biological aspect of ancestor; IEA electronic annotation; ISS sequence or structural similarity

Genes annotated directly (2):
- SLC4A10 (solute carrier family 4 member 10): involved in, ISS
- SHISA8 (shisa family member 8): involved in, IBA

Genes annotated directly: involved in, IEA (4):
- CLN3 (CLN3 lysosomal/endosomal transmembrane protein, battenin)
- SHISA9 (shisa family member 9)
- SLC8A2 (solute carrier family 8 member A2)
- SYP (synaptophysin)
